Transcription factor: GATA3 (GATA binding protein 3)
Species: Homo sapiens
Database: ChEA3 tissue library, hematopoietic
Content: genes co-expressed with the factor in samples of this tissue

Co-expressed genes (300):
PHYHIPL, TRIM67, NEFL, MAB21L1, CNTFR, TFAP2B, MARCHF11, STMN2, NRCAM, RGS5, TH, PHOX2A, L1CAM, FAM163B, SLC18A3, HAND2, HMX1, HRH3, TAGLN3, CH17-140K24.5, PHF21B, SHC3, PRPH, MYCN, INA,
CHGA, SNAP91, TBX3, TLX2, NSG2, CPLX2, VIP, NEFM, TM6SF2, ELAVL4, CDK5R2, ADAMTS19, MAB21L2, DDC, MAP2, NMNAT2, FAM167A, PCDHA8, CELF3, LGR5, PHOX2B, GNAO1, SCG2, ADAMTS9, GAP43,
FABP6, VGF, ST8SIA2, GRIA2, XKR7, TPBGL, SRRM3, PLPPR5, CLVS2, PDZD4, MEX3A, IGSF9B, HOXC5, SYNPO2, SCRT2, FAIM2, KIF5C, PCDHB6, CHST8, TUB, INSM2, RTL5, UNC5B, SLITRK6, DPYSL4,
SYN2, DQX1, PCDHA12, DOK4, PCDHB4, CHRM2, HOXD9, NACAD, CACNG7, AC009336.19, GPR50, RIMS4, ODAM, TBX2, PRSS12, SCGN, SNAP25, NKAIN1, CEND1, HOXC8, RIMBP2, HOXD4, SFRP1, SCRT1, PCDHA11,
CNTN2, HOXC4, RBFOX2, KIF21A, UCHL1, AC009014.3, SLC6A15, TUBB2B, ANK2, RP11-415I12.2, GAL3ST3, MTUS1, MAP1B, ATP1A3, INSRR, PTN, C14orf132, TCEAL7, FEV, NES, KIF26B, KCNC1, OLFM2, SLC9B1P2, EDDM3B,
RP11-656G20.1, GRIN1, CHRNB2, ASCL1, JPH4, PLPPR4, DCX, MLLT11, IGFBPL1, KLHL13, PFN2, UNC5C, CRMP1, RP11-106E7.1, CRABP2, ADAM23, OR5AO1P, CBLN1, PCDHA2, CCND1, PDIA2, KIAA0408, LRRC4B, EML5, TMEM151B,
SYT4, LRRTM1, VAX2, TMEM198, TBX20, GGT4P, HOXD8, RAI2, MARK1, PCDHAC2, FAM222A, B4GALNT1, ACTL6B, TWIST1, ISL1, RASL11B, RET, RP11-321E2.12, MACROH2A2, SCG5, DPT, CSRNP3, AC027612.4, CACNG4, NCAM1,
HR, KCNJ8, KCNQ2, HOXD3, GPRIN1, DCHS1, DKK1, CNTN1, GULP1, COL22A1, PCDHGC4, RP11-359E7.3, RP11-341D18.5, ABCD2, XPR1, PRSS3, RP11-667M19.1, ELAVL3, UNC5A, TRIO, SEZ6L2, POPDC3, DAB2IP, RP3-403A15.5, RP11-10K17.3,
PRR35, CAMSAP2, RPL35AP31, TRIL, PCDHGC3, NCAN, DGKI, GREM1, KRTAP5-2, PTPRN, ATP2B3, PCDHB10, SCARF2, CHRNA3, TEAD1, RPL22P22, HCN2, VANGL2, CPE, FERMT2, MSANTD3-TMEFF1, RNF112, CDH24, SMAD9, RP11-312J18.3,
RP4-633I8.3, EDNRA, KIF3C, IL13RA2, GNG4, RPS10P27, ZNF536, TCAF1, B4GALNT4, ESRRG, CTA-963H5.5, NCS1, WI2-2221J1.1, NPY2R, TAFA5, IGFBP5, CEP44, TP53TG3E, BCHE, KIF26A, ALCAM, SPRY4, PCDHA14, ARHGEF25, YWHAQ,
RP11-703I16.2, SYT1, RGS4, TUBB3, RBP1, CAMKV, FAM163A, HAPLN4, HPCAL4, AC079776.4, ABCA3, SEMA6D, RTN1, MXRA7, SPATS1, ADGRL1, NYAP1, FDCSP, MTCL3, PGAP1, MYO1B, GDAP1L1, DPYSL5, TBX22, NSG1,
CCDC89, DDRGK1, ANTXR1, SHISA3, SLC7A2, AC023274.6, C1QL4, CCDC3, GAL, KCTD16, PRIMA1, DBN1, RAB40A, RP11-746P2.3, TMEM108, GALNT13, ZNF423, ADCYAP1R1, TENT2, CADM1, HEY1, PCDH1, PTMS, SOX11, LINGO4
